# MP:0004624 abnormal thoracic cage morphology

Organism: Mus musculus
Source: Enrichr library MGI Mammalian Phenotype 2017
Set type: genes associated with a phenotype

Genes (27):
- Bpnt2 (3'(2'), 5'-bisphosphate nucleotidase 2)
- Mks1 (MKS transition zone complex subunit 1)
- Ccn2 (cellular communication network factor 2)
- Npr3 (natriuretic peptide receptor 3)
- Tent5a (terminal nucleotidyltransferase 5A)
- Uncx (UNC homeobox)
- Lfng (LFNG O-fucosylpeptide 3-beta-N-acetylglucosaminyltransferase)
- Nabp2 (nucleic acid binding protein 2)
- Gja1 (gap junction protein, alpha 1)
- Myf5 (myogenic factor 5)
- Jarid2 (jumonji and AT-rich interaction domain containing 2)
- Flnb (filamin, beta)
- Six1 (sine oculis-related homeobox 1)
- Ppib (peptidylprolyl isomerase B)
- Col2a1 (collagen, type II, alpha 1)
- Trps1 (transcriptional repressor GATA binding 1)
- Mbtd1 (mbt domain containing 1)
- Tfap2a (transcription factor AP-2, alpha)
- Glce (glucuronyl C5-epimerase)
- Bmal1 (basic helix-loop-helix ARNT like 1)
- Smad3 (SMAD family member 3)
- Psen1 (presenilin 1)
- Cpap (centrosome assembly and centriole elongation protein)
- Fgfr1 (fibroblast growth factor receptor 1)
- Cebpb (CCAAT/enhancer binding protein beta)
- Hoxb9 (homeobox B9)
- Ap1b1 (adaptor protein complex AP-1, beta 1 subunit)
